Organism: Homo sapiens
Source: ChEA3 tissue library, adipose
Content: genes co-expressed with the factor in samples of this tissue

Co-expressed genes (300):
N4BP2L1 FLI1 LPAR6 PABIR2 CYYR1 TSPAN12 GPR160 ADGRL4 MYCT1 NSMCE4A ITM2A AP1S2 MBD2 C6orf141 ENPP4 GIMAP4 RBM17 ARHGDIB GMFG GIMAP6 ZBTB14 GIMAP2 GIMAP7 TNFSF10 RALB
LRRC70 MFNG ARGLU1 HMGB1 GIMAP8 TRA2A PTPRN2 IRAG2 LDB2 AIF1L ECSCR ANKRD29 GIMAP5 NOSTRIN EMCN PDE9A EFNA1 MSL3 CLIC2 PLEKHF2 GGTA1P HLA-E HNRNPDL SETD3 FAM107B
LMBRD1 MEOX2 TMEM50B SEC62 TM4SF18 SELENOP CCDC82 PCMTD2 KL CARD8 LBR ZNF182 CREBL2 CLK1 ZNF700 HSD17B11 CCL14 SRSF11 SUCNR1 YWHAB REEP5 RCBTB2 PDE2A HNMT SYPL1
LITAF NEK3 KAT2B ITM2B DAZAP2 SPARCL1 ANAPC4 GIPC2 CEACAM21 HLA-DRA ZNF204P NPY5R C1orf115 CRBN RASSF3 TIA1 S1PR1 PHF11 PHF10 GNG11 A2M ZNF706 CLDND1 SOX7 H3-3A
MT-CO1 TMEM273 FRA10AC1 CALM1 BMX NDFIP1 KLHL14 VIP APOL3 LUC7L3 MT-ND1 MT-ND2 LMO2 EIF4E3 TENT2 AKAP7 BCAP29 CRYGS NDRG2 CD79B PECAM1 CAT SH3BGRL2 LRATD2 FBXL5
CLEC2B CLEC4A CSDE1 VAMP4 CD46 GOLGA8J IL33 TRIM60P18 MTF2 CALCOCO2 DSC2 FBXO3 SLC66A3 CD300LG THOC1 MYZAP PCNP RWDD3 CCDC178 TNFRSF1B SLC6A2 UBA2 MT-ND4 CCDC191 TDRD10
PALMD NIPSNAP3B ANAPC16 GPC3 FANCL CREG1 EFCAB14 B2M ARLN HLA-DPA1 CIRBP FEZ2 ITGB1BP1 AIF1 MTUS1 GKAP1 MAT2B PPP6C PCDHB4 ANKRD10 USP4 IFNGR1 RBM26 TBC1D15 WBP4
H2AZ2 RNF146 HLA-DRB1 CMPK1 KLHDC1 AGO4 IGIP RHOQ FGL2 CD1C RP13-104F24.1 MEOX1 AMY2B TM6SF1 HLA-DPB1 OSGIN2 CAV1 POLI EPHX2 CD164 CNOT8 RNF135 RAB14 FHL1 FAM13C
HNRNPH3 NMI SRSF8 ZNF823 CBX7 HSD17B13 PTPN18 RP11-693N9.2 AC069282.6 CDC16 RHOJ CA4 ECM2 ABHD3 MTM1 CD34 NHLRC3 ANXA1 SUN1 FAM124B TEK SRSF5 METTL4 GNG2 THAP12
HVCN1 ZRANB2 MFSD6 SNX5 ZNF25 RBM3 IKBKB VPS29 TMEM37 STAT5B JAM2 HMGB3P10 MTIF3 RNF130 HCLS1 DPEP2 CDRT4 ENPP2 CTNNBL1 PTPN12 MT-CYB ZMAT1 WSB1 FCER1A ERG
SLC60A1 FOXO4 SLC35A1 DIPK2B HERC5 TIPE2 NPY1R UGP2 CYRIA ARHGAP25 ZNF83 VAMP8 KRABD4 CEBPG MT-ND6 ABI1 SBDS ZNF833P LPCAT2 UBL3 RIMKLB PLPBP RBP7 GPSM3 PPP3CB
CIRSR PPWD1 POU6F1 MBIP DSG2 CREBZF AFAP1L2 ARHGAP42 LGALS8 CCDC112 CD36 RABL3 NUB1 DDHD2 CALML4 KLF11 ING3 ESAM BECN1 PPT1 DPY19L2 MORF4L1 ZNF224 TNMD STX16

Transcription factor: HHEX (hematopoietically expressed homeobox)
